Organism: Mus musculus
Source: Gene Ontology annotations
Aspect: biological process
Evidence codes: IEA electronic annotation; ISO sequence orthology

Genes annotated directly (4):
- Fstl3 (follistatin-like 3): involved in, IEA; ISO
- Ints9 (integrator complex subunit 9): involved in, IEA
- Lrp1 (low density lipoprotein receptor-related protein 1): involved in, IEA
- Lrp2 (low density lipoprotein receptor-related protein 2): involved in, IEA

Further genes annotated to more specific terms (157):
Abl1, Acvr1, Adam17, Adamtsl2, Arid4a, Arid4b, Aspn, Bambi, Bcl9l, Bmp2, Bmp4, Bmper, Brms1, Brms1l, Cav1, Cav2, Ccn3, Cd109, Cdh3, Cer1, Chrd, Chrdl1, Chrdl2, Chst11, Cidea,
Cilp, Crim1, Cripto, Crkl, Ctdspl2, Dact2, Dand5, Dkk1, Dlx1, Dnm2, Eid2, Emilin1, Eng, Erfe, Fam89b, Fbn1, Fbn2, Fst, Fzd1, Gdf15, Gdf3, Glg1, Gpr155, Grem1, Grem2,
Hdac1, Hdac2, Hipk2, Hjv, Hspa1a, Hspa5, Htra1, Htra3, Igsf1, Il17rd, Ing1, Ing2, Inha, Inhba, Ldlrad4, Lefty1, Lemd3, Lrrc32, Magi2, Mir210, Mir675, Mtmr4, Nanog, Nbl1, Nepn,
Nkx2-1, Nog, Notch1, Ogt, Onecut1, Onecut2, Ovol2, Pbld1, Pbld2, Pdpk1, Peg10, Pin1, Pin1rt1, Pmepa1, Ppara, Pparg, Ppm1a, Prdm16, Prmt1, Rasl11b, Rbbp4, Rbbp7, Rbpms2, Ryr1, Sap130,
Sap30, Sap30l, Sfrp1, Sfrp2, Sin3a, Sinhcaf, Sirt1, Ski, Skil, Skor1, Skor2, Slc2a10, Smad6, Smad7, Smurf1, Smurf2, Snx1, Snx25, Snx6, Sorl1, Sost, Sostdc1, Spart, Spred1, Spred2,
Spred3, Spry1, Spry2, Strap, Stub1, Suds3, Synj2bp, Tbx20, Tcf7l2, Tet1, Tgfb3, Tgfbr3, Tmem53, Tmprss6, Tnfaip6, Tob1, Trim33, Trp53, Twsg1, Ucma, Usp15, Vasn, Veph1, Vwc2, Vwc2l,
Wfikkn1, Wfikkn2, Wnt1, Wnt5a, Xbp1, Zbtb7a, Zfp451

GO term: negative regulation of transmembrane receptor protein serine/threonine kinase signaling pathway
Any process that decreases the rate, frequency, or extent of the series of molecular signals generated as a consequence of a transmembrane receptor serine/threonine kinase binding to its physiological ligand.
Identifier: GO:0090101
Synonyms: negative regulation of transmembrane receptor protein serine/threonine kinase signalling pathway
Parent terms: is a negative regulation of signal transduction; is a regulation of transmembrane receptor protein serine/threonine kinase signaling pathway
Regulates: negatively regulates cell surface receptor protein serine/threonine kinase signaling pathway
Child terms with annotated genes: negative regulation of transforming growth factor beta receptor signaling pathway (100); negative regulation of BMP signaling pathway (63); negative regulation of activin receptor signaling pathway (18); negative regulation of SMAD protein signal transduction (26)
